# Combined Pituitary Hormone Deficiency 5

Organism: Rattus norvegicus
Source: Rat Genome Database disease ontology annotations
Evidence codes: ISO sequence orthology

Genes annotated directly (1):
- Hesx1 (HESX homeobox 1): ISO from CTD; ISO from ClinVar PMID:11136712

Identifier: DOID:9002446
Synonyms: CPHD5; growth hormone deficiency with pituitary anomalies; hypopituitarism and septooptic dysplasia
Parent terms: is a septooptic dysplasia; is a combined pituitary hormone deficiency
